Phenotype: abolished nucleophagy during nitrogen starvation
Species: Schizosaccharomyces pombe
Database: PomBase single-locus phenotype annotations
Description: A cellular process phenotype in which autophagic degradation of the nucleus during nitrogen starvation is abolished .
Identifier: FYPO:0008086
Parent terms: is a abnormal nucleophagy

Genes whose perturbation gives this phenotype (1):
- hva22 (ER membrane organization protein, HVA22/TB2/DP1 family protein): hva22delta (deletion, Western blot assay) PMID:37939137
